Relations of Homo sapiens IFRD2 in curated interaction databases, through Pathway Commons

IFRD2 interacts with AARSD1 (IntAct) [PMID 25036637]; ADARB1 (BioGRID) [PMID 24778252]; APP (BioGRID) [PMID 21832049]; DDRGK1 (BioGRID) [PMID 32807901]; DRG1 (BioGRID) [PMID 26344197]; E2F8 (BioGRID) [PMID 33961781]; EIF3J (IntAct/BioGRID) [PMID 28514442, 33961781]; ENO1 (BioGRID) [PMID 22658674]; ESR1 (IntAct/BioGRID) [PMID 31527615]; G3BP1 (IntAct/BioGRID) [PMID 19615732]; HDAC6 (IntAct/BioGRID) [PMID 26496610]; HIF1AN (IntAct/BioGRID) [PMID 26972000]; HNF4A (BIND) [PMID 14988562]; IMMP2L (IntAct/BioGRID) [PMID 31617661]; JRK (IntAct/BioGRID) [PMID 32296183]; MDFI (IntAct/BioGRID) [PMID 32296183]; MOV10 (BioGRID) [PMID 22658674]; NEDD4L (BioGRID) [PMID 19953087]; NOP58 (BioGRID) [PMID 26344197]; NPM1 (IntAct/BioGRID) [PMID 26496610]; NR2C2 (BioGRID) [PMID 30463901]; NXF1 (BioGRID) [PMID 22658674]; OAS3 (IntAct/BioGRID) [PMID 21903422]; OGT (BioGRID) [PMID 32994395]; POT1 (IntAct/BioGRID) [PMID 21044950].
IFRD2 interacts with PRKN (BioGRID) [PMID 35256949]; PRKRA (BioGRID) [PMID 24778252]; PSMD2 (IntAct) [PMID 25036637]; PTGES3L-AARSD1 (IntAct) [PMID 25036637]; RARA (BioGRID) [PMID 26496610]; RIGI (BioGRID) [PMID 32513696]; RRP1B (IntAct) [PMID 20926688]; TOP3B (BioGRID) [PMID 35748872]; UBC (IntAct) [PMID 26496610]; UBE2O (IntAct/BioGRID) [PMID 28514442, 33961781, 35915257]; USP36 (IntAct/BioGRID) [PMID 19615732].